# CDK2 (cyclin dependent kinase 2)

Organism: Homo sapiens
Source: KEA3, GTEx.coexp library
Content: genes co-expressed with the kinase across GTEx samples

Co-expressed genes (300):
ACTR3 ALMS1-IT1 AQR ARHGAP17 ARHGAP31-AS1 ARID5A ARPC2 ATAD2B ATP7A ATXN3 BARD1 BAZ1A BCL2L12 BCL3 BRD4 BRWD3 BTAF1 BTF3 CCNL1 CCNT1 CD40 CD44 CD99P1 CDCA4 CDK12
CHD1 CHD2 CHSY1 CKS1B CLEC1A CLEC2B CLIC1 CRISPLD2 CSNK1A1 CTDSPL2 DDB2 DDX18 DDX21 DDX47 DEK DHX15 DUSP22 EBLN2 EDEM1 EHD4 EIF2S3 EIF3D EIF4A1 EIF4A3 ELF1
ELF4 EML4 ETF1 ETS1 ETS2 ETV6 ETV7 EVA1C FAM91A1 FAS FBL FBXL12 FBXO5 G3BP1 GABPB1 GBP2 GNL2 HDAC7 HELB HIVEP1 HLA-F-AS1 HNRNPAB HNRNPD HNRNPF HNRNPL
HOTAIRM1 ICAM1 IFI16 IL15RA IL4R IL7 IQGAP1 ITPRIP KAT6A KCTD20 KLHL36 LDHA LRRC42 LRRC57 LRRFIP1 LSM8 MALT1 MAP3K6 MAP3K8 MAPK1IP1L MASTL MBD2 MCM3 MCMBP MCUB
MED30 MIDEAS MIS18BP1 MOB1A MRE11 MSN MTA2 NCOA3 NEMP1 NFKB1 NFKB2 NFKBIA NFKBIZ NOC3L NOD1 NONO NOP58 NPAT NR2C2AP NUFIP2 NUP153 NUP205 NXT1 OCLM OSMR
OTULIN PA2G4 PARP14 PATL1 PDK1 PDLIM1 PFN1 PHC3 PI4K2B PIEZO1 PIGL PITRM1-AS1 PLEKHF2 PLEKHG2 PLSCR1 PML POLA2 POLD1 POLD3 PPP1R15B PPP4R3A PPRC1 PRICKLE3 PRKD2 PRPF40A
PRRC2C PSME1 PTBP1 PTBP3 PTGIR PTMA PTPN1 PTPN12 PTPN2 PUM3 PVT1 QTRT2 RACK1 RAD18 RAP1B RBM7 RBMS1 RECQL REL RELA RELB RFC2 RIC1 RIPK2 RNF19A
RPL10A RPL12 RPL18A RPL22L1 RPL27 RPLP0 RPS15A RPS16 RPS2 SBNO2 SCAF4 SEC24B SERTAD2 SINHCAF SLC10A3 SLC16A1-AS1 SLC30A7 SLC39A1 SLC71A1 SMARCC1 SMNDC1 SNHG1 SNHG12 SNHG15 SNHG17
SNORA1 SNORA18 SNORA21 SNORA27 SNORA33 SNORA3B SNORA4 SNORA48 SNORA52 SNORA62 SNORA63 SNORA63B SNORA64 SNORA66 SNORA68 SNORA70 SNORA71A SNORA71C SNORA73B SNORA81 SNORD10 SNORD14A SNORD14B SNORD15B SNORD21
SNORD35A SNORD35B SNORD46 SNORD83A SNORD83B SNRPA SNRPA1 SNRPB SOCS4 SP100 SRSF10 SRSF4 STAT3 STAT6 STING1 STK3 STOM SUSD6 SUZ12 SWAP70 TAP1 TAP2 TCF19 TDG TEAD3
TEC TENT2 TENT4A TGIF1 TGIF2 THOC2 TNFAIP3 TNFAIP8 TNFRSF10A TNFRSF1A TNIP2 TOP1 TP53 TRA2B TRAF3IP2 TRAF6 TRAF7 TRAFD1 TRIM38 TRIM5 TTF2 UBAP2L UBE2D3 UBR5 UCK2
UGCG WDFY1 WDR26 WDR76 WRN XRCC5 XRN1 ZC3H12A ZFC3H1 ZFP36L1 ZFP36L2 ZNF121 ZNF217 ZNF256 ZNF26 ZNF267 ZNF317 ZNF343 ZNF410 ZNF654 ZNF791 ZNF800 ZNF878 ZNFX1 ZUP1
